JJ012
Homo sapiens, Harmonizome dataset Klijn et al., Nat. Biotechnol., 2015 Cell Line Gene Expression Profiles

Human chondrosarcoma cell line. (BRENDA Tissue and Enzyme Source Ontology, BTO_0005168)

Set type: cell line
Association: gene-cell line associations by differential expression of gene across cell lines
Measurement: gene expression by RNA-seq

High expression (495):
DNAH10, S100A3, STEAP3, PC, PER1, ATP2B1, PIP5KL1, ITGA10, CATSPER1, TNS2, HPD, IGF2R, MAMSTR, DUBR, WDR13, IMPA2, SHROOM1, DCDC2B, MVB12A, MXRA8, CD68, C1RL, GPS2, C8G, HPSE,
RARS1, DND1, TBC1D4, CIDEC, THBS3, ZSCAN5B, CSPG4, NOTCH4, STUB1, ATP2B1-AS1, CCNB3, HCN2, A4GALT, GRIN3B, C1orf54, TUBG2, BABAM1, PINK1, TBC1D8, PDPR, HAUS6, DRD4, SCART1, SLC30A3, AP2S1,
ACSBG1, CDK20, MCTP1, SULT1A2, STAB2, KLHDC8B, ITGA5, C1QL1, GLRX, RAB31, PLIN3, BBS2, FHAD1, AK1, PTPRG, BTD, GMPR2, GCGR, SPACDR, TGFBR3, OCEL1, ZNF385C, HOXC6, MAP2K2, SKIC2,
LINC00482, USP19, HIF1A, B4GALNT1, RPAP1, TMED1, ENTREP3, SSC4D, ADAMTSL5, NPC1, BACE1, CARS2, NLGN2, IL17RC, HK1, ENO3, LOC283335, XAB2, ESYT1, MAP4, LINC00667, GLI4, TGFB1, EIF2B2, DNHD1,
RCN3, IMPDH2, NLRP1, LOC100506634, MAOA, RPLP0P2, HSD11B1L, POLL, CUL7, USP4, TRIM47, DVL2, CTDNEP1, NAGPA, EMILIN1, IK, RHOA, CCR10, MAP3K7, TMEM198B, PALLD, DALRD3, C19orf53, GLG1, EXTL2,
ALDOC, BCO2, CSF1, CATSPERD, RNF123, PTMS, INPP5K, HSPB6, SULT1A1, TSC2, SPON2, RTN4RL2, LOC100652758, COPS8, UBL7, SLC17A7, C6orf89, PNPLA6, RTN4, TMEM179B, APBB2, PNPLA2, KCTD14, TAF10, CRIPAK,
TBC1D17, S100A4, TNFSF9, LPIN2, SCAMP3, IL20RB, HCFC1R1, STAC2, LTBP4, GPX1, PRPH, B3GAT3, HMGXB3, MRNIP, ARL2, DNAAF19, NYAP1, F2R, MMP19, PLCD4, HYAL1, DDTL, RUVBL2, TRIM54, SLC41A3,
NFIC, NPR2, EMC1, ROM1, CEBPD, CORIN, MRPL53, DDT, RAB26, TMED7, CD4, CIAO1, MAPK12, INTS1, TTC12, JMJD8, BACE1-AS, MARVELD1, AP1M1, FLOT1, CCDC102B, ANXA2, MYL6B, DOK1, QPCTL,
NME4, HARS2, CTSB, ABCC2, METTL17, HIF1A-AS2, ZNF815P, MST1, SEMA3C, CFD, NT5DC3, ABLIM3, CRTAP, FANCE, LOC729603, PCSK7, LARP6, RNH1, NRXN2, FUZ, UCN, TMCO6, TTLL3, MICOS13, PPP4R1,
GLB1L, UVSSA, NUP50-DT, TNFSF12, GBA1LP, CDH24, FTSJ3, SUN2, RACK1, TM4SF19, HDAC10, NR2F1, MBTPS1, DNAAF3, NUCB1, SNTB2, PRAF2, SLC35B2, PLOD1, AZIN2, LTC4S, TREX1, PRECSIT, TACR2, PLCB2,
PTPRM, IFITM2, CYB5R3, TM4SF19-DYNLT2B, CAMTA2, ARSK, LINC00652, WFDC21P, ATF7, WNT5B, FAM234A, MOGS, SMPD5, MIOS, HSPA4, OBSCN, CAMK2N2, PRKCSH, PFDN6, PIAS3, TMEM145, LOC100506860, GBA1, GJC2, C22orf46P,
FTH1, ZNF446, HACD1, LOX, FBXW11, TRAPPC4, NDUFAF3, EFEMP2, C5orf15, ARFIP2, FBXO38, ARL2-SNX15, DUSP1, TKT, PTPN23, ENG, ZNF114, LOC100506499, MMS19, LAMP1, DOCK10, LYG2, SLC26A10P, CDK9, UGGT2,
ADAMTS4, EFNB2, FAM167B, MSRA, SIDT2, CNPY4, ERGIC1, TLCD4-RWDD3, PLAC8L1, TOGARAM2, SELENOO, VCL, SLC20A1, ADGRG2, BRD8, MIR1307, FADS3, KCNAB2, KIAA0319L, GNAI2, ADAM17, DYNC1H1, NAGLU, TMED7-TICAM2, LDHA,
P3H3, LIX1L, RAB24, ENKD1, EIF3I, MYO1F, LOC100510710, GAL3ST3, NPC1L1, ADPRHL1, METTL27, NDUFS4, LAG3, EIF2B1, FTL, TOR1B, HARS1, TRPV2, TIGD6, CC2D1B, CDC50A, MRI1, FAM114A2, PCOLCE, BFSP1,
DCBLD1, EIF4G3, TMEM43, B9D1, GBE1, CACNB1, CAMKK1, SLC9A5, SRPRA, PDGFC, BCKDK, GAS6, MAP3K12, LHB, LOC100505942, MST1P2, CNNM2, NAGPA-AS1, MPI, FLOT2, PFN1, NCDN, GPR162, DLG4, RNF167,
SSC5D, CBR1, PIANP, M6PR, BAIAP3, LNPEP, TMEM266, TSPAN10, FADS1, SLC39A14, PCOLCE-AS1, RPS15AP10, TRAF7, STING1, ECM1, LOC285819, PPFIBP1, ERRFI1, RAPH1, TBC1D16, COL1A1, NAPG, CUL9, ACBD4, RBM20,
TMEM234, PTPRG-AS1, NUDT17, LOC642852, PRRT2, SLC38A2, EML3, ZNF771, MICU1, MIR3656, UQCRQ, MYO15A, EHBP1L1, TBC1D2, CDIPT, LRRC17, KANK2, HPX, LRRC73, PARP3, RFX1, IZUMO4, POTEKP, MRPL28, SLC34A3,
WDR83OS, ITGA1, LINC01011, UBE4B, VPS53, CHRD, NPFF, B3GNT9, GRAMD2B, KCNN1, LOC155060, TNXB, RALBP1, EYS, ZMYND8, TLCD4, ZNF284, GALNT10, FLT3LG, LOC100289230, TMPRSS9, CA9, EXOC1, KLHL29, PSCA,
NEAT1, LOC100288798, SNX1, ZNF580, ITFG1, EIF3G, NPTXR, AURKAIP1, LOXL3, APOC1, POFUT2, TWSG1, EPHX1, BTBD19, LOC100133286, MAP3K20, CDK11B, LOC283922, SAXO2, ZNF595, CD276, TNFRSF1A, ZDHHC4, ANTXR2, GJD3,
SLC9D1, HEXIM1, MACROD1, DBP, LINC01140, FHL1, VAPA, MAN2A1, LRP1, ATP8B3, SNURF, ZSCAN31, USP14, CCAR2, SNRPN, C1RL-AS1, PGP, GLCE, TUFM, LINC-PINT

Low expression (714):
ZNF552 IMMP1L SLC9A7 AMIGO1 NANOS1 MELTF-AS1 EBP ZNF391 PSIP1 LOC400099 PBX4 UFM1 ZNF92 PARP12 WNT3 HMGB3 NIPAL2 DDHD1 NPEPL1 EEF1AKMT1 ZNF280D RRAGA CYB5A FAM241B RHBDD1
CYP2U1 ZNF587B THUMPD2 CD101 ABRACL NFYC SLC38A1 LOC728613 SPRY1 DENND1B LMF1 KCNC4 MAGIX FBXO3 LEKR1 CHCHD10 TESMIN PITPNM1 RIOX1 MIR564 PDHX ACADS ZNF408 APTX NSD1
PRX ZSCAN21 PRELID3B CASP3 SUMO3 ALG11 ARFGAP2 NFYC-AS1 MIR4667 RNF38 CDC42EP3 HTATIP2 BTBD6 ZMYM5 SPCS2P4 ARL14EP LINC00847 TMEM52 MMP24 ALG5 RNF207 GALNT12 SPHAR ZDHHC13 AMBRA1
TXK LIN7C GOLGA2P5 H4C3 CABLES1 MRM2 PHYKPL ANKRD36BP1 SLC25A51 ZNF107 RABGAP1L MYD88 CATSPERE AQP11 H2BC8 HEATR4 SRSF6 OTX1 QNG1 HMGB1 H2AJ MTMR1 MT-TF ZNF273 BMP8B
UTP14C PRRG4 CAPRIN1 CEL RNF6 PLAGL2 BACH2 DMC1 N4BP2L2 EZR FIGNL1 API5 FOXN3 INPP1 FLJ44635 MGME1 FAM169A MELTF DCAF12 TMCC3 FZD6 ZNF267 SFT2D2 KBTBD4 PLAAT3
DHRS12 RAB4A NAT10 DHX40 TOPORS APH1B UCP2 ODR4 SDHAP3 CHST7 PTPN3 RNASEH2B NMB DNAJC24 STOM ZSCAN16 MT-TV HARBI1 TMEM42 TYW5 MT-TL1 AEN MAGT1 ORC5 MTA3
FTCDNL1 NCOA5 TRIM59 BRCA2 XPO4 HIVEP3 CRCP B3GNT5 PCF11 LOC643387 TNFRSF10A-DT IFT27 ST7-OT3 CASP2 STEEP1 MTHFS TMEM17 ADNP VPS36 GATM PAXX COG6 PATJ CMTM7 CDK8
ARHGEF3 PTGFRN ANKRD19P SBDSP1 ZC3H8 RC3H1 ZSCAN25 RAB11FIP1 ST20-MTHFS RGS16 RPS6KA2 IL17D TYW1 CDADC1 ZNF525 CPLANE1 ZBTB35 UBAP2 NETO2 USP12 AZIN1 PLD6 AK4 PLEKHA5 ZNF396
ACSS1 DGKE MTCH2 ZNG1B POPDC2 DNAJA1 HMGN1 TBC1D30 GRIP1 HSD17B8 GTPBP10 RARRES1 EFNB1 RASD1 DLEU2 CCNJ FKBP1B BAG1 KCNMB3 FAM86C2P GCLC PRMT3 ETV1 SAP18 NEIL3
ZNF24 APLF VPS4B NVL ZNF620 ST7 TOMM5 ZDHHC20 LOC100049716 MIR4700 DNAJC9-AS1 CDH26 ZNF22 ST7-AS2 MAPRE1 SLC45A4 MPL ZNF765 FAM24B-CUZD1 PJA1 CCDC122 PBDC1 CTSZ NUDT15 BAZ2B
PTPMT1 WBP4 RHOBTB1 MT-TD YTHDF1 MAPK11 RBM18 SH3YL1 RASL11B ZNF16 ZNF555 INTS6 PNO1 PPIE TEC KIAA1328 MAPKAPK5 MMP11 RAE1 ZNF138 EXOSC8 MICU2 MED4 SPATA32 LOC100507656
MIR1204 RBBP6 PDRG1 ZBTB5 LOC286367 ZNF554 STK35 LAMP3 ZNF761 ZNF669 RLIM GCA ZNF678 LOC399815 SUSD1 ACP1 TNFRSF10A LOC643072 OTUD6B C18ORF21 GORAB FAM86B3P TTC23L SHROOM2 CENPL
NDUFAF6 AIDA CLN6 HES1 NIPAL1 PAN3 SENP8 METTL18 ANKRD46 JUP USPL1 SUCLA2 DSG2 UBB NUP35 EIF3J GLUD2 NDUFS3 PDS5B ZNF514 RABL3 GTF3A CLTRN GRB10 UBE2Q2
MTERF1 IRAK4 IL17RB FLVCR1 FZD3 RIPK4 ZBTB33 NFX1 MIR1306 FAM217B RPL21 NPIPA1 RRP15 BRCC3 TMEM150C LOC145783 FGFR4 BPHL ACAA2 ZNF57 SLC13A3 SMYD2 POLE2 LARGE2 TESK1
C9orf43 ESF1 ISCA1 SMKR1 NUP210 ZMYND10 NAA16 GSAP CGAS PSMC3 SEC62 STX1B N4BP3 TSTD1 MRPS31 NRL PUS7 MRPL57 BICDL1 KLHL35 ZCWPW1 ARSD DNAJC15 EPS8L1 ICA1
UBE2R2 ETNK1 VPS54 ZNF398 CENPU PROSER1 KLHL23 ZNF567 NAAA MGAT4A LOC646762 GABPB1 TRAF6 ZMYM2 MEX3C KMT5B ZNF271P NHLRC3 ACTRT3 POU5F1 SCAF4 AFAP1L2 ZNF254 GLUL HAT1
LOC100506083 SNORA14B KRIT1 B4GALNT3 MGC27345 PMF1-BGLAP BOK MIR4263 DYRK1B SELENOI ARL4C CCDC88C DIRAS1 POU2F1 PHOSPHO2-KLHL23 FBXO27 CHADL RSPH1 PTP4A1 OCIAD2 GALNT6 MED10 KCTD12 ZFAND4 MYNN
AMOT FAM86C1P SLC25A33 LNX2 TRPM7 AMZ2P1 STX6 E2F8 DKFZP586I1420 IER2 ARL5A PMF1 USP50 CCT6A3P ZNF430 MOSPD1 GPALPP1 XPA RMI1 SLC46A3 CCDC138 NT5C3A METTL15 NDUFA5 FN3K
LINS1 APIP UPRT IFT88 ANGEL1 HNRNPA1L2 CRY2 HHEX TP53RK ZNF124 CD24 ATP7B ZNF564 LRRC57 ATG13 ETV7 ZNF551 UPK2 ULBP1 LAP3 HAUS1 PRR5 SKA3 MORF4L2-AS1 HFE
SPDYE3 ALMS1P1 PSMG3-AS1 HOOK1 RFC3 TTC17 TADA1 ZNF484 SEC11C ADGRF3 SRPRB MOB4 SCYL3 TMEM217 RNF2 LRTM3 ING3 ZNF749 FRY FAM185A AHR AMER1 SNORD16 FBXO28 ZNF488
ALG6 MAGOHB SLC11A2 MPHOSPH8 ZNF431 MTIF3 POGK INAVA COG3 SLC3A2 SNX4 METTL1 LINC01816 IMMP2L AIFM2 TRA2A ZNF473 INO80C SLC35C1 ZNF680 RBM41 DCUN1D1 PET117 LOC493754 MCEE
KAT14 LRIG1 ARL9 TLK1 SNX5 ANKRD49 TERF1 NUP160 ITFG2 HSD17B12 KBTBD6 VCPKMT VAPB CDKN2AIP HPDL MTRNR2L1 NDRG2 PLAGL1 HOMEZ EFCAB13 RAD51C VIPR1 COP1 ARID5A SNORA75
QTRT2 FAM133B ZNF219 SKA1 CYP1B1 HNF1A REL TP53I11 DNAJA4 MRPL48 PARVB KRABD5 RAD54B MARS2 SUGT1P3 RNFT1 PIGC LINC02901 ZNF117 CCDC91 CCDC73 HSPA2 ABHD3 MAP7 ZNF766
PA2G4P4 FLJ13224 RPS6KL1 MEIG1 MIR635 UTP25 NMRAL1 RAB11FIP4 AS3MT BET1 TARBP1 RBM48 LINC00294 NET1 MT-TY CSTF1 NDUFB6 ATP6V1E2 ADORA2B SLC25A25-AS1 TRMT10B EXO5 ALDH1B1 NRF1 CIB2
MEST ZFP69B GGCT PRR15L RAB36 IGSF3 DBF4 RPP25 HSPH1 PARD6B ZNF805 RPP25L CHCHD3 MTSS1 B3GNT7 TNFRSF11A ASNSD1 MBP LSM8 WDR31 HOMER1 MT-TC LY75-CD302 POLE3 TZMP1
LOC648987 PRG4 CHST15 SOX7 CSTF3 YOD1 NRARP EIF1AX ZNF468 PIGX EBF4 PCSK6 VKORC1L1 RPS6KB2 ZCCHC7 ACRBP PPP1R15B ARNT2 TDRD3 MIR621 N4BP2L1 COXFA4L3 EIF3M NEMP2 MAP3K9
SETDB2 LPCAT1 ZNF845 MAP6D1 ZNF69 MYC DNAJC2 NOPCHAP1 ZNF480 NKD2 LOC100507217 MIR1244-1 SORBS1 SLC67A2 AP4S1 SMIM19 KIF18A ZNF565 GLB1L2 TBL2 USP36 MIR3620 ZDHHC9 FNDC8 SUGT1
ZNF137P ADM SRP9 TMEM267 ARSG SNORA31 CFAP410 CPAP ZNF417 CKAP2 ZNF844 CAPZA2 FBXO10 CCDC127 AANAT KCTD1 NXT1 ZNF296 PPP2R5A SNX9 SACK1H ATP8B5P MGA ZSCAN12 HDIP1
PIN4 SLC16A14 SCARNA2 PSMB8 NAMPT PRXL2A LOC100506411 IGFBP4 FANCF RMP64 VCP ST7-AS1 C11orf65 METTL21A
